Organism: Homo sapiens
Source: DisGeNET, all sources
Class: Disease or Syndrome

Score below 0.1, mostly text-mined (28):
COL1A1, IL13, SFTPC, CD163, BMP3, SERPINH1, MS4A1, COL1A2, COL3A1, COL5A1, COL5A2, STX2, FGF10, FOXF1, ADAM11, MUC1, SERPINE1, MAPK7, CCL7, CCL22, SSRP1, TNF, WNT5A, NR4A3, IFI44,
BTG3, KRT20, MUC5B

Disease: Nonspecific interstitial pneumonia
UMLS: C1290344
